GO term: alpha-(1->3)-fucosyltransferase activity
Species: Escherichia coli K-12
Database: Gene Ontology annotations
Description: Catalysis of the transfer of an L-fucosyl group from GDP-beta-L-fucose to an acceptor molecule to form an alpha-(1->3) linkage.
Identifier: GO:0046920
Synonyms: alpha(1,3)-fucosyltransferase activity; alpha-(1,3)-fucosyltransferase activity; alpha-1,3-fucosyltransferase activity
Parent terms: is a fucosyltransferase activity
Aspect: molecular function
Evidence codes: IDA direct assay

Genes annotated directly (1):
- wcaI (colanic acid biosynthesis fucosyltransferase WcaI): enables, IDA PMID:30821147
